# response to stress

Organism: Sus scrofa
Source: Gene Ontology annotations
Aspect: biological process
Further genes annotated only to more specific terms: 1919
Evidence codes: IBA biological aspect of ancestor; IEA electronic annotation; ISS sequence or structural similarity

Any process that results in a change in state or activity of a cell or an organism (in terms of movement, secretion, enzyme production, gene expression, etc.) as a result of a disturbance in organismal or cellular homeostasis, usually, but not necessarily, exogenous (e.g. temperature, humidity, ionizing radiation).

Genes annotated directly (2):
- GDPGP1 (GDP-D-glucose phosphorylase 1): involved in, IBA; IEA
- MCHR1 (melanin concentrating hormone receptor 1): involved in, ISS; IEA

Genes annotated directly: involved in, IEA (45):
- MLH1 (mutL homolog 1)
- DEFB127 (defensin beta 127)
- DEFB125 (defensin beta 125)
- HDAC6 (histone deacetylase 6)
- UBXN6 (UBX domain protein 6)
- AGER (advanced glycosylation end-product specific receptor)
- DEFB128 (defensin beta 128)
- APOA4 (apolipoprotein A4)
- F1RTW1
- PINK1 (PTEN induced kinase 1)
- NUDT15 (nudix hydrolase 15)
- LOC100521232 (beta-defensin 123)
- MUTYH (mutY DNA glycosylase)
- RASA3 (RAS p21 protein activator 3)
- MAP2K7 (mitogen-activated protein kinase kinase 7)
- STXBP4 (syntaxin binding protein 4)
- F9 (coagulation factor IX)
- MAP1LC3C (microtubule associated protein 1 light chain 3 gamma)
- DEFB121 (defensin beta 121)
- TIGAR (TP53 induced glycolysis regulatory phosphatase)
- WIPI2 (WD repeat domain, phosphoinositide interacting 2)
- EPO (erythropoietin)
- P2RX4 (purinergic receptor P2X 4)
- CUL3 (cullin 3)
- A0A8D0YLA6
- EPHA2 (EPH receptor A2)
- DERL1 (derlin 1)
- BCL2L1 (BCL2 like 1)
- IL1A (interleukin 1 alpha)
- F3 (coagulation factor III, tissue factor)
- IFNB1 (interferon beta 1)
- APOD (apolipoprotein D)
- HYOU1 (hypoxia up-regulated 1)
- BCL3 (BCL3 transcription coactivator)
- F1S7I1
- A0A8D0V7A2
- CSF1R (colony stimulating factor 1 receptor)
- TMEFF2 (transmembrane protein with EGF like and two follistatin like domains 2)
- EIF2AK1 (eukaryotic translation initiation factor 2 alpha kinase 1)
- UHRF1 (ubiquitin like with PHD and ring finger domains 1)
- IKBKE (inhibitor of nuclear factor kappa B kinase subunit epsilon)
- YARS1 (tyrosyl-tRNA synthetase 1)
- DEFB115 (defensin beta 115)
- ALOX5 (arachidonate 5-lipoxygenase)
- F7 (coagulation factor VII)

Identifier: GO:0006950
Parent terms: is a response to stimulus
Child terms with annotated genes: response to hypoxia (86); response to ischemia (12); muscle hypertrophy in response to stress (1); defense response (740); response to osmotic stress (27); response to oxidative stress (181); response to sterol depletion (7); response to heat (44); response to cold (17); response to water deprivation (1); response to wounding (160); negative regulation of translational initiation in response to stress (2); positive regulation of translational initiation in response to stress (2); cellular response to stress (1022); multicellular organismal response to stress (20); response to fluid shear stress (11); response to immobilization stress (1); response to topologically incorrect protein (71); response to starvation (127); response to nitrosative stress (4); response to hydrostatic pressure (1); response to hyperoxia (2); response to caloric restriction (2); stress response to metal ion (15); stress response to acid chemical (1)
